gastric emptying
Canis lupus familiaris, Gene Ontology annotations

The process in which the liquid and liquid-suspended solid contents of the stomach exit through the pylorus into the duodenum.

Identifier: GO:0035483
Parent terms: is a gastric motility
Aspect: biological process
Evidence codes: IEA electronic annotation

Genes annotated directly (2):
- NPR2 (natriuretic peptide receptor 2): involved in, IEA
- NPPC (natriuretic peptide C): involved in, IEA
